response to antineoplastic agent (GO:0097327)
Mus musculus, miEAA, GO Annotations indirect mature

microRNAs (1):
mmu-miR-425-5p
